Signaling by NOTCH
Homo sapiens, miEAA, miRPathDB Reactome mature

microRNAs (81):
hsa-miR-6744-5p, hsa-miR-20a-5p, hsa-miR-652-3p, hsa-miR-34a-5p, hsa-miR-8057, hsa-miR-4766-5p, hsa-miR-30c-5p, hsa-miR-5693, hsa-miR-155-5p, hsa-miR-4507, hsa-miR-451a, hsa-miR-148a-3p, hsa-miR-125a-5p, hsa-miR-15b-5p, hsa-miR-146a-5p, hsa-miR-6766-5p, hsa-miR-1293, hsa-miR-4776-5p, hsa-miR-92a-1-5p, hsa-miR-3605-3p, hsa-miR-152-3p, hsa-miR-186-5p, hsa-miR-629-5p, hsa-miR-675-5p, hsa-miR-331-3p,
hsa-miR-145-5p, hsa-miR-378a-3p, hsa-miR-140-5p, hsa-miR-8074, hsa-miR-16-5p, hsa-miR-324-5p, hsa-miR-27a-3p, hsa-let-7a-5p, hsa-miR-146a-3p, hsa-miR-744-5p, hsa-miR-107, hsa-miR-6839-3p, hsa-miR-149-5p, hsa-miR-6748-5p, hsa-miR-3678-3p, hsa-miR-199a-5p, hsa-miR-200c-5p, hsa-miR-15a-5p, hsa-miR-92a-3p, hsa-miR-184, hsa-miR-18a-5p, hsa-miR-34a-3p, hsa-miR-5003-5p, hsa-miR-543, hsa-miR-491-5p,
hsa-miR-100-5p, hsa-miR-4483, hsa-miR-671-5p, hsa-miR-6822-3p, hsa-miR-195-5p, hsa-miR-299-5p, hsa-miR-653-5p, hsa-miR-138-5p, hsa-miR-24-3p, hsa-miR-6125, hsa-miR-1287-5p, hsa-miR-3619-3p, hsa-miR-223-3p, hsa-miR-99a-5p, hsa-miR-22-3p, hsa-miR-382-3p, hsa-miR-484, hsa-miR-5004-3p, hsa-miR-9-3p, hsa-miR-760, hsa-miR-200a-3p, hsa-miR-6756-5p, hsa-miR-206, hsa-miR-3940-5p, hsa-miR-935,
hsa-miR-615-3p, hsa-miR-17-5p, hsa-miR-320b, hsa-miR-1276, hsa-miR-185-5p, hsa-miR-4693-5p
